# diastolic heart failure

Organism: Xenopus tropicalis
Source: Alliance of Genome Resources disease annotations
Evidence codes: IEA electronic annotation

Heart failure caused by abnormal myocardial relaxation during DIASTOLE leading to defective cardiac filling.

Associated genes (2):
- ace (angiotensin I converting enzyme): implicated via orthology, IEA based on ACE (Hsa); IEA based on Ace (Rno)
- lepr (leptin receptor): implicated via orthology, IEA based on Lepr (Rno)

Identifier: DOID:9775
Synonyms: Diastolic Heart Failures
Parent terms: is a congestive heart failure
